microRNA set: regulation of killing of cells of another organism (GO:0051709)
Species: Homo sapiens
Database: miEAA, GO Annotations indirect mature

microRNAs (38):
- hsa-miR-1200
- hsa-miR-125a-3p
- hsa-miR-130b-5p
- hsa-miR-1324
- hsa-miR-146a-3p
- hsa-miR-150-5p
- hsa-miR-186-3p
- hsa-miR-186-5p
- hsa-miR-216b-5p
- hsa-miR-218-1-3p
- hsa-miR-301a-5p
- hsa-miR-301b-5p
- hsa-miR-3167
- hsa-miR-3191-5p
- hsa-miR-378a-5p
- hsa-miR-3921
- hsa-miR-3934-5p
- hsa-miR-4312
- hsa-miR-4324
- hsa-miR-4524b-3p
- hsa-miR-4653-5p
- hsa-miR-4682
- hsa-miR-4753-3p
- hsa-miR-4768-5p
- hsa-miR-520g-3p
- hsa-miR-520h
- hsa-miR-544b
- hsa-miR-627-3p
- hsa-miR-640
- hsa-miR-6778-3p
- hsa-miR-6790-3p
- hsa-miR-6809-3p
- hsa-miR-6821-3p
- hsa-miR-6833-3p
- hsa-miR-6880-3p
- hsa-miR-764
- hsa-miR-876-5p
- hsa-miR-9-3p
